# RFX5 (regulatory factor X5)

Organism: Homo sapiens
Source: ChEA3 tissue library, lymphatic
Content: genes co-expressed with the factor in samples of this tissue

Co-expressed genes (300):
NCKAP1L, IL9RP3, RP3-449O17.1, SPDYE2, PSD4, LIMD1, IKZF3, ZFAT, SPDYE6, TMEM161B, RHOBTB2, CCDC32, SLC9A7, MCM3AP, DNASE1, FAM168A, GPN2, NBPF11, GUSBP2, METTL17, GTF3C2, RBM5, RBM12B, RBM4B, CUL9,
RP11-564A8.4, L3MBTL1, LRRC37A17P, MCM5, L3MBTL2, GANC, TRIM56, ATP2A1, SPDYE1, ZSCAN32, PIGL, WDR77, AMPD3, BPIFB9P, CWF19L1, ZBTB32, NBPF12, SCIMP, NUP210, PPP1R9B, LRRC37A2, SH3BP1, MON1B, SASH3, PARP1,
ZNF765, HLA-DQB1, WDR81, CARD11, RRN3P2, AP4B1, AFG3L1P, TTN, PUS7L, ZNF785, CYBC1, NUTM2B, AC018755.18, ZNF611, MDC1, CEP250, JRK, RP11-384K6.6, PTPN6, USP10, PLEKHO1, RP11-395A23.1, CD37, SIGLEC6, HLA-L,
IL21R, SPDYE5, BTN2A2, AP1G2, HLA-DPB2, TSPAN33, RP11-345P4.6, ADO, SIGLEC10, ZNF701, ANKRD18DP, HAUS5, RHOF, FDPSP7, DBNL, LSP1, NUTM2D, INPP5D, MTMR4, RP11-949J7.8, CCDC200, GUSBP1, RRN3P3, GHRL, LRRC37A4P,
DOCK8, NRN1L, PRR13, NUMA1, ACBD6, CICP14, AP000347.2, RP11-574K11.31, TNFRSF10A, SPDYE15, DOCK2, SP140, PIGB, POLR1HASP, SPDYE2B, LASP1NB, EHMT2, POU2AF1, CD74, CSK, RBM19, ZNF322, HLA-DOA, PIK3R6, TRIM41,
DNMT3L, GTF2IP12, ZNF154, GAPDHS, MOB1A, ZNF550, ZNF671, AC005154.7, KRT8P33, OGFOD2, API5, LINC01347, C6orf47, ZNF891, TAF1, SMG1P1, PAX5, RP11-33B1.1, RELT, BEND3P1, TRIM17, SPDYE3, WDR89, RP11-894J14.5, CD48,
NUDT22, KCTD11, MED28, STARD5, HNRNPA1L2, CTB-133G6.1, ZNF317, AGAP4, WDFY4, LRRC37A, ZFP41, APOBEC3G, STK4, NBPF14, DIS3L2, ZNF594, LILRB1, ASS1P1, GBGT1, ROCK1, RP11-496H1.1, PFN1P8, APOBEC3F, TBC1D27P, RP11-480I12.9,
NPPA, RP11-815I9.3, GNG2, SLX4, RPS6KB2, DUS2, CDC40, LRRC37BP1, SMG1P2, DET1, RP11-274B21.2, WASH5P, HLA-DMB, LRIF1, ZNF19, ZNF816, NARS2, EIF4ENIF1, PDPK1, BLK, DMAC2L, RIC1, ZNF137P, ARIH2, LINC00680,
SCAND2P, ZNF551, RCSD1, MLYCD, ZNF544, SLCO5A1, TAC4, RP11-206L10.2, C14orf93, PDPK2P, ZNF761, SHISAL2A, INCA1, AGAP2, ZC3H4, SYVN1, SPDYE10, ALKBH6, ARHGAP30, CD82, TRANK1, PTPRVP, XXBAC-BPG246D15.9, CENPBD1P, ZC3H10,
PGGT1B, CD27, CECR7, RP11-106M3.2, RP11-146B14.1, RP11-458D21.5, CLUHP3, SUV39H1, NOL12, AGAP5, CREB1, AMZ1, MS4A1, CD22, AHCYP5, TEX21P, RP11-27I1.4, DGKD, CDRT15, PA2G4P4, EDC4, BTBD6P1, ITFG2, GUSBP9, SGO1,
CHTOP, AC098826.5, SDHAP1, FAM231D, ZNF275, RP11-453E17.3, ARHGAP11B, BRI3BP, CICP16, DYRK2, NPIPB4, LRRC37A6P, SMIM8, GPN1, HNRNPU, RP11-1023L17.1, VMA12, PCED1B, OR7E38P, FAM86B3P, SMG1P7, ASMTL, NXPE3, KLRA1P, SLC12A3,
TTC5, RP11-100G15.12, PRB3, TARDBP, ATXN7L3B, C3orf38, AC241585.1, ST3GAL1P1, SPECC1L-ADORA2A, PHKG2, TLR6, ODF2, ZBTB35, AC241377.1, SNX20, CEP152, PARP15, RP3-461F17.3, ITGAL, CFAP410, CIITA, ZCCHC18, FBXO24, NCBP3, CORO1A
